Organism: Homo sapiens
Source: miEAA, miRWalk GO mature

microRNAs (9):
hsa-miR-130b-3p, hsa-miR-148a-3p, hsa-miR-335-5p, hsa-miR-1-3p, hsa-miR-769-3p, hsa-miR-148b-3p, hsa-miR-331-3p, hsa-miR-19b-3p, hsa-miR-21-5p

microRNA set: GO0010314 phosphatidylinositol 5 phosphate binding
